Organism: Candida albicans SC5314
Source: Gene Ontology annotations
Aspect: cellular component
Evidence codes: IEA electronic annotation

Genes annotated directly (2):
- CGA1: part of, IEA
- TAF12: part of, IEA

GO term: SLIK (SAGA-like) complex
A SAGA-type histone acetyltransferase complex that contains a smaller form of Spt7 (lacking the SPT8 binding region) than the fungal SAGA complex, and consequently lacks Spt8. The complex is involved in the yeast retrograde response pathway, which is important for gene expression changes during mitochondrial dysfunction.
Identifier: GO:0046695
Synonyms: SAGA (alt) complex; SALSA complex; SLIK/SALSA complex
Parent terms: is a SAGA-type complex
